Organism: Homo sapiens
Source: Enrichr library Rummagene signatures
Set type: gene sets mined from supplementary tables of open-access papers
Resource: https://rummagene.com/

Labelled up (97):
- CYTL1 (cytokine like 1)
- NLGN4X (neuroligin 4 X-linked)
- CTHRC1 (collagen triple helix repeat containing 1)
- RPS4X (ribosomal protein S4 X-linked)
- OXCT1 (3-oxoacid CoA-transferase 1)
- DNAJA4 (DnaJ heat shock protein family (Hsp40) member A4)
- KHDC1L (KH domain containing 1 like)
- PTGR1 (prostaglandin reductase 1)
- DYNLT3 (dynein light chain Tctex-type 3)
- TNFRSF8 (TNF receptor superfamily member 8)
- PHF11 (PHD finger protein 11)
- CSNK2A3 (casein kinase 2 alpha 3)
- SLC39A8 (solute carrier family 39 member 8)
- ANGEL2 (angel homolog 2)
- CSNK2A1 (casein kinase 2 alpha 1)
- IRAK1BP1 (interleukin 1 receptor associated kinase 1 binding protein 1)
- GGCT (gamma-glutamylcyclotransferase)
- COMT (catechol-O-methyltransferase)
- OXCT2 (3-oxoacid CoA-transferase 2)
- CNMD (chondromodulin)
- NGRN (neugrin, neurite outgrowth associated)
- PSMD5 (proteasome 26S subunit, non-ATPase 5)
- EPSTI1 (epithelial stromal interaction 1)
- ABCA1 (ATP binding cassette subfamily A member 1)
- NANOGP8 (Nanog homeobox retrogene P8)
- POLE4 (DNA polymerase epsilon 4, accessory subunit)
- PYCARD (PYD and CARD domain containing)
- ZNF280D (zinc finger protein 280D)
- NAPRT (nicotinate phosphoribosyltransferase)
- FCGBP (Fc gamma binding protein)
- GLTP (glycolipid transfer protein)
- CFLAR (CASP8 and FADD like apoptosis regulator)
- ID3 (inhibitor of DNA binding 3)
- HTATIP2 (HIV-1 Tat interactive protein 2)
- KDELR3 (KDEL endoplasmic reticulum protein retention receptor 3)
- ZNF852 (zinc finger protein 852)
- ZNF22 (zinc finger protein 22)
- FAAH (fatty acid amide hydrolase)
- MGMT (O-6-methylguanine-DNA methyltransferase)
- SRY (sex determining region Y)
- DRC11 (dynein regulatory complex subunit 11)
- C5 (complement C5)
- CKLF (chemokine like factor)
- NME4 (NME/NM23 nucleoside diphosphate kinase 4)
- EIF1AX (eukaryotic translation initiation factor 1A X-linked)
- FAM162B (family with sequence similarity 162 member B)
- NLGN4Y (neuroligin 4 Y-linked)
- PROS1 (protein S)
- ZFP82 (ZFP82 zinc finger protein)
- ZKSCAN7 (zinc finger with KRAB and SCAN domains 7)
- CRYBB2 (crystallin beta B2)
- TFCP2 (transcription factor CP2)
- HSPB1 (heat shock protein family B (small) member 1)
- KCTD14 (potassium channel tetramerization domain containing 14)
- NSG1 (neuronal vesicle trafficking associated 1)
- TMBIM4 (transmembrane BAX inhibitor motif containing 4)
- ASTE1 (asteroid structure-specific endonuclease 1)
- CXCL12 (C-X-C motif chemokine ligand 12)
- DRD4 (dopamine receptor D4)
- TSPYL5 (TSPY like 5)
- IRAK1 (interleukin 1 receptor associated kinase 1)
- SLC22A23 (solute carrier family 22 member 23)
- EIF1AY (eukaryotic translation initiation factor 1A Y-linked)
- NANOGP1 (Nanog homeobox pseudogene 1)
- RAB25 (RAB25, member RAS oncogene family)
- HENMT1 (HEN methyltransferase 1)
- KHDC1 (KH domain containing 1)
- GPX7 (glutathione peroxidase 7)
- ZNF248 (zinc finger protein 248)
- B3GALNT1 (beta-1,3-N-acetylgalactosaminyltransferase 1 (Globoside blood group))
- PUS7L (pseudouridine synthase 7 like)
- ANKLE1 (ankyrin repeat and LEM domain containing 1)
- PRKAR1A (protein kinase cAMP-dependent type I regulatory subunit alpha)
- EXO5 (exonuclease 5)
- MAP1LC3A (microtubule associated protein 1 light chain 3 alpha)
- NANOG (Nanog homeobox)
- MAOA (monoamine oxidase A)
- DOCK2 (dedicator of cytokinesis 2)
- DNAJC15 (DnaJ heat shock protein family (Hsp40) member C15)
- ACOT4 (acyl-CoA thioesterase 4)
- SYT4 (synaptotagmin 4)
- KDM5D (lysine demethylase 5D)
- MLKL (mixed lineage kinase domain like pseudokinase)
- LEMD3 (LEM domain containing 3)
- SMC6 (structural maintenance of chromosomes 6)
- EPHX3 (epoxide hydrolase 3)
- ECHDC3 (enoyl-CoA hydratase domain containing 3)
- MYL4 (myosin light chain 4)
- GRM4 (glutamate metabotropic receptor 4)
- PLIN2 (perilipin 2)
- CDC50B (cell division cycle 50 P4-ATPase accessory subunit B)
- ELMO1 (engulfment and cell motility 1)
- RPL39L (ribosomal protein L39 like)
- GRTP1 (growth hormone regulated TBC protein 1)
- MNS1 (meiosis specific nuclear structural 1)
- SLCO2A1 (solute carrier organic anion transporter family member 2A1)
- GAP43 (growth associated protein 43)

Gene list: PMC2946283-1471-213X-10-98-S3.XLSX-Table S7 UP In iPS Vs ES-Unnamed 2
Study: PMC2946283
